GO term: beta-glucosidase activity
Species: Macaca mulatta
Database: Gene Ontology annotations
Description: Catalysis of the hydrolysis of terminal, non-reducing beta-D-glucose residues with release of beta-D-glucose.
Identifier: GO:0008422
Synonyms: beta-D-glucosidase activity; beta-glucoside glucohydrolase activity
Parent terms: is a glucosidase activity
Child terms with annotated genes: steryl-beta-glucosidase activity (2)
Aspect: molecular function
Evidence codes: IBA biological aspect of ancestor; IEA electronic annotation

Genes annotated directly (5):
- GBA1 (glucosylceramidase beta 1): enables, IEA
- LCT (lactase): enables, IBA; IEA
- LCTL (lactase like): enables, IEA
- GBA3 (glucosylceramidase beta 3): enables, IEA; IBA
- GBA2 (glucosylceramidase beta 2): enables, IBA; IEA
